establishment of localization in cell (GO:0051649)
Danio rerio, FishEnrichr library GO Biological Process GeneRIF

Set type: genes linked to the term through PubMed papers that mention both

Genes (17):
ago2, bmp4, cfap53, cldn5a, dre-mir-9-1, epha4b, epha6, grem1a, hmx1, hspg2, kdrl, nkd1, nog2, pard6gb, sars1, vegfaa, wnt11
